Organism: Homo sapiens
Source: Harmonizome dataset Pathway Commons Protein-Protein Interactions
Set type: interacting protein
Association: protein-protein associations from low-throughput or high-throughput protein-protein interaction data
Measurement: association by data aggregation

Genes (312):
NOMO2 NPR1 KALRN SNRPF AP4B1 NCOR2 CCM2L NAV3 PADI2 RRP1B PLOD2 USP36 ABRA MRPL14 MCTP2 TUBB3 NCOR1 CYBA TUFM HSPA1B ZNF354B BUB1 RAG1 H3-3A CROCC
MUC5AC PDHA2 TEX2 CYP2U1 CDV3 SETX TUBB6 CKAP4 SGO2 CDC42EP1 BPTF MRGBP IL16 ABCB1 CFAP91 LIMS1 ZBTB40 KIAA0319 EP400 CEP55 SNRPD2 ABCA9 BICRA GPR158 PSMC1
PML SHANK2 ARID5B DNAJB12 MAP7D1 MIDEAS PLA2G4A PLEKHH1 DHX58 GABRR1 ATP6V1D PPIP5K2 PALD1 IMMT FERMT3 MYC RBM10 PHF20 OTUD4 MAP3K1 HK1 RPRD2 USP48 PHF6 HSPB1
SMYD4 TRAP1 DNAH8 PFDN2 KANK2 HCFC2 TNS2 AGK RAD50 TRABD2A SMTN H2BC14 ADAMTS20 CNTN5 ABCA1 ZNF740 TXN DENND6B DACT1 DDX51 CALD1 NAIP DYNC1LI1 PDLIM4 TBL2
ANLN ZC3H18 INSM1 AHNAK2 MCM4 TNFRSF18 SHE TRPM1 ETV6 BRD10 MIB1 MYO18A POLG TDG SYNE1 TNPO1 HNRNPC OBSCN DYNLRB1 SH3RF1 KIF20B RBFOX2 RPS2 RIMS2 ACACB
MAST4 SUCLG2 WDFY3 TNR CNOT11 IGF2BP2 PKM FZD10 EPC1 SDF4 RALGAPA1 FAF2 RPS27L NPTX2 EHHADH RPP30 SUCLG1 LOX RRM1 USP10 MED12L SBNO2 CTBP1 ZNF703 RPL26L1
PGD PSMA3 SMC6 CNOT4 PRR11 LCN12 ALPK3 FASTKD1 CDK5RAP2 ATP5F1C PRKAR1B HSPD1 MUC3A ZNF586 RAB11FIP5 JUN DIRAS2 ACACA NRDC SAMD9L TRAK1 PPP2R3B TENM2 KARS1 LUZP1
WIPF1 CENPV ZBTB18 DDX24 H2AC4 MAP1A ARG1 ATP5PO AIFM2 HIRA EXOSC1 ZZEF1 ZNF541 HOXB5 CEP170 DENND3 MATN4 RFX7 CSF1 MAX PCBP2 CFL1 FOXC2 RPS21 SIPA1L3
TRRAP PTBP1 ELFN1 NUP98 CTR9 LBX2 ST6GALNAC6 SLC25A10 ARID4B HOXA10 MRTFA MAP3K7 UQCRFS1 CDC26 YAF2 AJAP1 CSMD2 GSK3B SPATA31H1 ADNP UBA52 CACNA1G CPSF2 BRWD1 PRG4
UBTF TAF2 ACTC1 H1-1 CLSTN1 XKRX UBA1 DUSP15 PRRC2A RUNX2 TMPRSS11A HSD17B4 AHNAK PPA2 SNX19 ATM PSMD2 KLF10 C4A KMT2A AGPAT1 FRMPD4 XYLT1 RBFA CHAF1B
CBFB FRMD6 LRP1B OPHN1 FANCM LGALS1 DPM1 GFPT1 ZFHX3 POLR3A MAGEB10 BAHCC1 TPH1 NPC1L1 RBM39 TUBA4A MAP3K5 POP4 LGALS7B RPS16 CALCOCO2 SACS ARFGAP1 NFIL3 FZR1
PREX2 ZNF106 ERP44 HADHB CLEC11A MTRF1 DIP2B GEMIN5 SERPINH1 TMEM131L ERBIN GTF3C4 CAVIN3 KCNG3 DDX47 KIF12 FOSL2 FLNA SQOR TPP1 MYO1D FN1 H2AZ1 MAGI1 PITX2
SEC11C QPCTL FAM117B ETV3 RUNX1 ITGAL PDS5B ZC3H7B SMARCA5 MCF2L2 SDHA IL1B

Set: MFHAS1
malignant fibrous histiocytoma amplified sequence 1. Identified in a human 8p amplicon, this gene is a potential oncogene whose expression is enhanced in some malignant fibrous histiocytomas (MFH). The primary structure of its product includes an ATP/GTP-binding site, three leucine zipper domains, and a leucine-rich tandem repeat, which are structural or functional elements for interactions among proteins related to the cell cycle, and which suggest that overexpression might be oncogenic with respect to MFH. [provided by RefSeq, Jul 2008] (NCBI Entrez Gene Database, 9258)
Link: http://www.ncbi.nlm.nih.gov/gene/9258
